Organism: Mus musculus
Source: Alliance of Genome Resources disease annotations
Evidence codes: IEA electronic annotation

Associated genes (34):
- Mmp2 (matrix metallopeptidase 2): marker via orthology, IEA based on Mmp2 (Rno)
- Birc5 (baculoviral IAP repeat-containing 5): marker via orthology, IEA based on Birc5 (Rno)
- Il6 (interleukin 6): implicated via orthology, IEA based on Il6 (Rno)
- Serpinf2 (serine (or cysteine) peptidase inhibitor, clade F, member 2): implicated via orthology, IEA based on Serpinf2 (Rno)
- Selp (selectin, platelet): implicated via orthology, IEA based on Selp (Rno)
- Serpine1 (serine (or cysteine) peptidase inhibitor, clade E, member 1): marker via orthology, IEA based on Serpine1 (Rno); IEA based on SERPINE1 (Hsa)
- Ctsb (cathepsin B): marker via orthology, IEA based on Ctsb (Rno)
- Tbxas1 (thromboxane A synthase 1, platelet): implicated via orthology, IEA based on Tbxas1 (Rno)
- Il17a (interleukin 17A): marker via orthology, IEA based on Il17a (Rno)
- Tacr1 (tachykinin receptor 1): marker via orthology, IEA based on Tacr1 (Rno)
- Cd46 (CD46 antigen, complement regulatory protein): marker via orthology, IEA based on Cd46 (Rno)
- Adcyap1 (adenylate cyclase activating polypeptide 1): implicated via orthology, IEA based on Adcyap1 (Rno)
- Il1b (interleukin 1 beta): marker via orthology, IEA based on Il1b (Rno)
- Rela (Rela proto-oncogene, NFKB subunit): marker via orthology, IEA based on Rela (Rno)
- Cd59b (CD59b antigen): marker via orthology, IEA based on Cd59b (Rno)
- Nfkbia (nuclear factor of kappa light polypeptide gene enhancer in B cells inhibitor, alpha): marker via orthology, IEA based on Nfkbia (Rno)
- Btg2 (BTG anti-proliferation factor 2): marker via orthology, IEA based on Btg2 (Rno)
- Ccl2 (C-C motif chemokine ligand 2): implicated via orthology, IEA based on Ccl2 (Rno) | marker via orthology, IEA based on Ccl2 (Rno)
- Cd59a (CD59a antigen): marker via orthology, IEA based on Cd59b (Rno)
- Casp3 (caspase 3): marker via orthology, IEA based on Casp3 (Rno)
- Cxcl1 (C-X-C motif chemokine ligand 1): marker via orthology, IEA based on Cxcl1 (Rno)
- Mif (macrophage migration inhibitory factor (glycosylation-inhibiting factor)): implicated via orthology, IEA based on Mif (Rno)
- Pdx1 (pancreatic and duodenal homeobox 1): marker via orthology, IEA based on Pdx1 (Rno)
- Tlr4 (toll-like receptor 4): marker via orthology, IEA based on Tlr4 (Rno)
- Becn1 (beclin 1, autophagy related): marker via orthology, IEA based on Becn1 (Rno)
- Icam1 (intercellular adhesion molecule 1): marker via orthology, IEA based on Icam1 (Rno)
- Il1rn (interleukin 1 receptor antagonist): implicated via orthology, IEA based on IL1RN (Hsa)
- Tlr9 (toll-like receptor 9): marker via orthology, IEA based on Tlr9 (Rno)
- Nos1 (nitric oxide synthase 1, neuronal): implicated via orthology, IEA based on Nos1 (Rno)
- Tlr2 (toll-like receptor 2): marker via orthology, IEA based on Tlr2 (Rno)
- Cxcl2 (C-X-C motif chemokine ligand 2): marker via orthology, IEA based on Cxcl2 (Rno)
- Calca (calcitonin/calcitonin-related polypeptide, alpha): implicated via orthology, IEA based on Calca (Rno)
- Arg1 (arginase, liver): implicated via orthology, IEA based on Arg1 (Rno)
- Nos2 (nitric oxide synthase 2, inducible): marker via orthology, IEA based on Nos2 (Rno)

Disease: acute necrotizing pancreatitis
An acute pancreatitis that is characterized by one or more areas of necrosis in the pancreas with varying degree of involvement of the surrounding tissues or organ systems.
Identifier: DOID:0080998
Synonyms: necrotizing pancreatitis
Parent terms: is a acute pancreatitis
